# porin activity

Organism: Pseudomonas aeruginosa PAO1
Source: Gene Ontology annotations
Aspect: molecular function
Evidence codes: IBA biological aspect of ancestor; IDA direct assay; IEA electronic annotation; IMP mutant phenotype; TAS traceable author statement

Enables the transfer of substances, sized less than 1000 Da, from one side of a membrane to the other. The transmembrane portions of porins consist exclusively of beta-strands which form a beta-barrel. They are found in the outer membranes of Gram-negative bacteria, mitochondria, plastids and possibly acid-fast Gram-positive bacteria.

Genes annotated directly (4):
- oprD (porin D): enables, IDA PMID:2118530; IMP PMID:2120174; IEA; IBA
- oprF (outer membrane porin F): enables, TAS PMID:2836364
- opdP (glycine-glutamate dipeptide porin OpdP): enables, IDA PMID:25338022; IEA; IBA
- oprE (anaerobically-induced outer membrane porin OprE): enables, IMP PMID:2120174; IEA; IBA

Genes annotated directly: enables, IBA (4):
aprF, PA1875, PA3404, PA4974

Genes annotated directly: enables, IEA (4):
- oprB (porin B)
- PA2291 (glucose-sensitive porin)
- PA1974 (hypothetical protein)
- PA4099 (hypothetical protein)

Genes annotated directly: enables, IEA; IBA (16):
- opdC (histidine porin OpdC)
- PA2213 (porin)
- PA1025 (porin)
- PA3038 (porin)
- opdO (pyroglutatmate porin OpdO)
- PA2420 (porin)
- opdK (vanillate porin OpdK)
- PA3588 (porin)
- opdT (tyrosine porin OpdT)
- PA4137 (porin)
- PA0189 (porin)
- PA2760 (hypothetical protein)
- PA0240 (porin)
- opdB (OpdB proline porin)
- opdH (cis-aconitate porin OpdH)
- PA4179 (porin)

Further genes annotated to more specific terms (8):
- PA0328 (hypothetical protein)
- cupB3 (usher CupB3)
- cupC3 (usher CupC3)
- PA4652 (hypothetical protein)
- PA4589 (hypothetical protein)
- cupA3 (usher CupA3)
- PA1764 (hypothetical protein)
- PA1288 (hypothetical protein)

Identifier: GO:0015288
Synonyms: porin
Parent terms: is a wide pore channel activity
Child terms with annotated genes: fimbrial usher porin activity (4); autotransporter activity (1); long-chain fatty acid transporting porin activity (3)
